Structure: ABprppppppp
Species: Caenorhabditis elegans
Database: WormBase anatomy annotations
Description: embryonic cell
Identifier: WBbt:0006256
Parent terms: is a embryonic cell

Genes expressed here (5):
- egl-18 (Putative transcription factor egl-18): WBPaper00004833
- elt-6 (Transcription factor elt-6): WBPaper00004833
- hcp-3 (Histone H3-like centromeric protein hcp-3): uncertain, WBPaper00005281
- pal-1 (Homeobox protein pal-1): WBPaper00004499
- ten-1 (EGF-like domain-containing protein;Teneurin-1;Tox-GHH domain-containing protein): WBPaper00025239
